Organism: Bos taurus
Source: Gene Ontology annotations
Aspect: biological process
Evidence codes: IBA biological aspect of ancestor; IEA electronic annotation; ISS sequence or structural similarity

Genes annotated directly (4):
- BCL6 (BCL6 transcription repressor): involved in, ISS PMID:15860730
- MYOC (myocilin): involved in, ISS
- RASA1 (RAS p21 protein activator 1): involved in, IEA; ISS
- PLET1 (placenta expressed transcript 1): involved in, IBA; ISS

Genes annotated directly: involved in, IEA (8):
- ADAM15 (ADAM metallopeptidase domain 15)
- AJAP1 (adherens junctions associated protein 1)
- CDKN2A (cyclin dependent kinase inhibitor 2A)
- GDPD2 (glycerophosphodiester phosphodiesterase domain containing 2)
- HOXA7 (homeobox A7)
- JAG1 (jagged canonical Notch ligand 1)
- SEMA3E (semaphorin 3E)
- THBS1 (thrombospondin 1)

Further genes annotated to more specific terms (8):
ACVRL1, ITGB1BP1, DMTN, PHLDB2, DLC1, MMP12, APOD, RNF7

GO term: negative regulation of cell-matrix adhesion
Any process that stops, prevents, or reduces the rate or extent of cell adhesion to the extracellular matrix.
Identifier: GO:0001953
Synonyms: down regulation of cell-matrix adhesion; down-regulation of cell-matrix adhesion; downregulation of cell-matrix adhesion
Parent terms: is a regulation of cell-matrix adhesion; is a negative regulation of cell-substrate adhesion
Regulates: negatively regulates cell-matrix adhesion
Child terms with annotated genes: negative regulation of focal adhesion assembly (7); negative regulation of endothelial cell-matrix adhesion (1); negative regulation of smooth muscle cell-matrix adhesion (1)
